GO term: dihydroorotate dehydrogenase (quinone) activity
Species: Aspergillus nidulans FGSC A4
Database: Gene Ontology annotations
Description: (S)-dihydroorotate + a quinone = orotate + a quinol.
Identifier: GO:0106430
Parent terms: is a dihydroorotate dehydrogenase activity; is a oxidoreductase activity, acting on the CH-CH group of donors, quinone or related compound as acceptor
Aspect: molecular function
Evidence codes: IEA electronic annotation

Genes annotated directly (1):
- ANIA_05909 (protein pyrE): enables, IEA
